GOBP_POSITIVE_REGULATION_OF_VESICLE_FUSION
Mus musculus, MSigDB 2026.2.Mm, GO biological process

positive regulation of vesicle fusion

Exact source: GO:0031340

Members (35):
Abca3, Anxa1, Anxa2, C2cd5, Cacna1b, Doc2a, Doc2b, Doc2g, Erc1, Erc2, Kif5b, Pla2g4a, Prrt2, Rimbp2, Rims1, Rims2, Rph3a, Rph3al, Snap25, Snca, Stxbp1, Syt1, Syt11, Syt13, Syt2,
Syt3, Syt4, Syt5, Syt7, Syt8, Syt9, Unc13a, Vamp2, Znrf1, Znrf2
